Gene list: GOBP_IMMUNE_RESPONSE_TO_TUMOR_CELL
Species: Mus musculus
Database: MSigDB 2026.2.Mm, GO biological process
Description: immune response to tumor cell
Exact source: GO:0002418

Members (44):
4930438A08Rik Adam15 Ahr Btla Cd160 Cd226 Cd24a Cd274 Cd40lg Ceacam1 Crtam Fbxo38 Gsdme Gzmb Gzmc Havcr2 Hmgb1 Hrg Hspd1 Il12a Il12b Il4i1 Klhl22 Klre1 Klrk1
Lag3 Lao1 Mapk3 Mr1 Muc4 Nectin2 Nkg7 Pdcd1 Prf1 Prkaa1 Pvr Slc22a13 Tgfb1 Tnfrsf14 Ufl1 Ulbp1 Usp5 Xcl1 Ywhag
